GO term: thiamine pyrophosphate binding
Species: Escherichia coli K-12
Database: Gene Ontology annotations
Description: Binding to thiamine pyrophosphate, the diphosphoric ester of thiamine. Acts as a coenzyme of several (de)carboxylases, transketolases, and alpha-oxoacid dehydrogenases.
Identifier: GO:0030976
Synonyms: aneurine pyrophosphate binding; cocarboxylase binding; diphosphothiamin binding; thiamin pyrophosphate binding; TPP binding
Parent terms: is a vitamin binding; is a anion binding; is a cation binding; is a quaternary ammonium group binding; is a heterocyclic compound binding; is a sulfur compound binding
Aspect: molecular function
Evidence codes: IBA biological aspect of ancestor; IDA direct assay; IEA electronic annotation; IPI physical interaction

Genes annotated directly (11):
- aceE (pyruvate dehydrogenase E1 component): enables, IDA PMID:11955070
- tktA (transketolase 1): enables, IDA PMID:31695144; IDA PMID:7607225
- ilvB (acetohydroxy acid synthase I subunit IlvB): enables, IEA
- oxc (oxalyl-CoA decarboxylase): enables, IDA PMID:20553497; IEA; IBA
- poxB (pyruvate oxidase): enables, IDA PMID:329866; IEA
- sucA (subunit of E1(0) component of 2-oxoglutarate dehydrogenase): enables, IDA PMID:17367808; IEA
- dxs (1-deoxy-D-xylulose-5-phosphate synthase): enables, IDA PMID:17135236; IEA
- thiB (thiamine ABC transporter periplasmic binding protein): enables, IPI with thiamine(1+) diphosphate(3-) PMID:12182833; IBA
- gcl (glyoxylate carboligase): enables, IDA PMID:18176558; IEA
- menD (2-succinyl-5-enolpyruvyl-6-hydroxy-3-cyclohexene-1-carboxylate synthase): enables, IDA PMID:17760421; IEA
- ilvI (acetolactate synthase/acetohydroxybutanoate synthase, catalytic subunit): enables, IDA PMID:8756689; IEA
